Organism: Caenorhabditis elegans
Source: WormBase anatomy annotations

Genes expressed here (1):
- dig-1 (Mesocentin): WBPaper00028377

Structure: SM2R.pa
post-embryonic cell of pedigree SM2R.pa
Identifier: WBbt:0007332
Parent terms: is a post-embryonic cell
